Organism: Homo sapiens
Source: Orphanet rare diseases and associated genes

Associated genes (1):
- MARS1 (methionyl-tRNA synthetase 1): disease-causing germline mutation(s) (loss of function), PMID:23729695

Disease: Autosomal dominant Charcot-Marie-Tooth disease type 2U
A subtype of autosomal dominant Charcot-Marie-Tooth disease type 2, characterized by late adult-onset (50-60 years of age) of slowly progressive, axonal, peripheral sensorimotor neuropathy resulting in distal upper limb and proximal and distal lower limb muscle weakness and atrophy, in conjunction with distal, panmodal sensory impairment in upper and lower limbs. Tendon reflexes are reduced and nerve conduction velocities range from reduced to absent. Neuropathic pain has also been associated.
Identifier: ORPHA:397735
Parent terms: is a Autosomal dominant Charcot-Marie-Tooth disease type 2
